# Monocyte Lung Human

Organism: Homo sapiens
Source: Enrichr library CellMarker 2024
Set type: marker genes of a cell type
Resource: http://bio-bigdata.hrbmu.edu.cn/CellMarker/

Genes (39):
APOE, CCR2, CD14, CD163, CD36, CD68, CSF1R, CX3CR1, CXCL10, CXCL17, FABP4, FCER1G, FCGR1A, FCGR3A, FCN1, FN1, FPR3, IL1B, IL1R2, INHBA, INSIG1, ITGAM, ITGAX, LYZ, MAFB,
MARCO, MCEMP1, MRC1, MSR1, NUPR1, OSM, S100A12, S100A8, S100A9, SERPING1, THBS1, TLR2, TYROBP, VCAN
